Organism: Mus musculus
Source: Alliance of Genome Resources disease annotations
Evidence codes: IEA electronic annotation

Associated genes (1):
- Fcgr4 (Fc receptor, IgG, low affinity IV): implicated via orthology, IEA based on FCGR3A (Hsa)

Disease: immunodeficiency 20
A primary immunodeficiency disease characterized by a defect in spontaneous NK cell cytotoxicity that has material basis in homozygous or compound heterozygous mutation in the FCGR3A gene on chromosome 1q23.3.
Identifier: DOID:0111941
Synonyms: autosomal recessive primary immunodeficiency with defective spontaneous natural killer cell cytotoxicity; autosomal recessive primary immunodeficiency with defective spontaneous NK cell cytotoxicity; CD16 deficiency; IMD20
Parent terms: is a autosomal recessive disease; is a primary immunodeficiency disease
